GO term: adenosine kinase activity
Species: Mus musculus
Database: Gene Ontology annotations
Description: Catalysis of the reaction: ATP + adenosine = ADP + AMP.
Identifier: GO:0004001
Synonyms: adenosine 5-phosphotransferase activity
Parent terms: is a nucleoside kinase activity
Aspect: molecular function
Evidence codes: IBA biological aspect of ancestor; IDA direct assay; IEA electronic annotation; IMP mutant phenotype; ISO sequence orthology; ISS sequence or structural similarity

Genes annotated directly (1):
- Adk (adenosine kinase): enables, IDA PMID:14736855; IDA (has input adenosine; has output adenosine 5'-monophosphate) PMID:15317590; IMP (has input adenosine) PMID:28751580; IDA (part of GMP salvage) PMID:4348168; 12 more
